Compound: ANTICONVULSANT AGENT
Species: Homo sapiens
Database: DGIdb

Targets (15):
- CYP1A1 (cytochrome P450 family 1 subfamily A member 1): PharmGKB
- SOD2 (superoxide dismutase 2): PharmGKB
- NIPAL2 (NIPA like domain containing 2): PharmGKB
- EPHX1 (epoxide hydrolase 1): NCI
- ABCB1 (ATP binding cassette subfamily B member 1): NCI
- NT5E (5'-nucleotidase ecto): NCI
- SHBG (sex hormone binding globulin): NCI
- CPS1 (carbamoyl-phosphate synthase 1): PharmGKB
- GSTM1 (glutathione S-transferase mu 1): NCI
- DDX12P (DEAD/H-box helicase 12, pseudogene): PharmGKB
- SCN1A (sodium voltage-gated channel alpha subunit 1): PharmGKB
- CYP2C9 (cytochrome P450 family 2 subfamily C member 9): PharmGKB
- EDN1 (endothelin 1): NCI
- SCN2A (sodium voltage-gated channel alpha subunit 2): PharmGKB
- IL1B (interleukin 1 beta): NCI
